cytoplasm (GO:0005737)
Arabidopsis thaliana, miEAA, GO Annotations indirect mature

microRNAs (6):
ath-miR408-3p ath-miR398b-3p ath-miR398c-3p ath-miR775 ath-miR1888a ath-miR398a-3p
